iModulon: uncharacterized-1 iModulon
Species: Escherichia coli K-12 MG1655
Database: iModulonDB, dataset precise278
Function: Unknown Function
Category: Uncharacterized
Method: independent component analysis of an RNA expression compendium
Expression variance explained: 0.00%

Member genes:
- ivy (b0220): periplasmic chaperone, inhibitor of vertebrate C-type lysozyme [Post-translational modification, protein turnover,and chaperones]
- yaiY (b0379): inner membrane protein [Function unknown]
- lon (b0439): Lon protease [Post-translational modification, protein turnover,and chaperones]
- ycfJ (b1110): PF05433 family protein YcfJ [Function unknown]
- ymgD (b1171): PF16456 family protein YmgD [Function unknown]
- ymgG (b1172): PF13488 family protein YmgG [Function unknown]
- osmB (b1283): osmotically-inducible lipoprotein OsmB [Cell wall/membrane/envelope biogenesis]
- hslJ (b1379): lipoprotein implicated in Novobiocin resistance [Post-translational modification, protein turnover,and chaperones]
- bdm (b1481): biofilm-dependent modulation protein [Function unknown]
- mliC (b1639): inhibitor of c-type lysozyme, putative lipoprotein [Function unknown]
- rcsA (b1951): DNA-binding transcriptional activator RcsA [Transcription]
- ypeC (b2390): DUF2502 domain-containing protein YpeC [Function unknown]
- ypfG (b2466): DUF1176 domain-containing protein YpfG [Function unknown]
- ygaC (b2671): protein YgaC [Function unknown]
- ymgI (b4593): uncharacterized protein YmgI
